# antiporter activity

Organism: Schizosaccharomyces pombe
Source: Gene Ontology annotations
Aspect: molecular function
Evidence codes: IBA biological aspect of ancestor; IEA electronic annotation

Enables the active transport of a solute across a membrane by a mechanism whereby two or more species are transported in opposite directions in a tightly coupled process not directly linked to a form of energy other than chemiosmotic energy. The reaction is: solute A(out) + solute B(in) = solute A(in) + solute B(out).

Genes annotated directly: enables, IEA (7):
- kha1 (potassium ion/proton antiporter Kha1)
- nhe1 (plasma membrane/prospore membrane sodium ion/proton antiporter Nhe1/Sod2)
- sod22 (plasma membrane sodium ion/proton antiporter Sod22)
- SPOM_SPAC11D3.06 (MatE family transporter)
- SPOM_SPAC15A10.06 (CPA1 sodium ion/proton antiporter)
- SPOM_SPAC323.07C (MatE family transporter)
- SPOM_SPCC4B3.13 (MatE family transporter)

Genes annotated directly: enables, IBA (5):
ugo1, pet1, vrg4, pet2, pet3

Further genes annotated to more specific terms (12):
- anc1 (ATP:ADP antiporter Anc1)
- bor1 (HC03 family inorganic anion exchanger)
- gdt1 (GDT1-like protein)
- gdt2 (GDT1-like protein)
- odc1 (2-oxoadipate/2-oxoglutarate transporter)
- pet801 (mitochondrial carrier, S-adenosylmethionine)
- pet802 (S-adenosylmethionine transporter)
- SPOM_SPBC12D12.05C (calcium-binding subfamily carrier protein)
- SPOM_SPCC18.02 (transporter)
- sst1 (calcium permease)
- vcx1 (CaCA proton/calcium exchanger)
- yhm2 (tricarboxylic acid transporter)

Identifier: GO:0015297
Synonyms: countertransporter activity; exchange transporter activity; solute:solute antiporter activity
Parent terms: is a secondary active transmembrane transporter activity
Child terms with annotated genes: solute:inorganic anion antiporter activity (2); ATP:ADP antiporter activity (1); monoamine:proton antiporter activity (1); metal cation:monoatomic cation antiporter activity (8); amino acid:monoatomic cation antiporter activity (1); S-adenosyl-L-methionine:S-adenosyl-L-homocysteine antiporter activity (2); citrate:2-oxoglutarate antiporter activity (1)
